Dilated Aorta MP:0010574
Mus musculus, Enrichr library MGI Mammalian Phenotype Level 4 2024

Set type: genes associated with a phenotype
Resource: http://www.informatics.jax.org/

Genes (15):
- Abcc9 (ATP-binding cassette, sub-family C member 9)
- Atp7a (ATPase, copper transporting, alpha polypeptide)
- Bmerb1 (bMERB domain containing 1)
- Dnajb11 (DnaJ heat shock protein family (Hsp40) member B11)
- Gla (galactosidase, alpha)
- Hbegf (heparin-binding EGF-like growth factor)
- Klf15 (Kruppel-like transcription factor 15)
- Klrb1 (killer cell lectin-like receptor subfamily B member 1)
- Krit1 (KRIT1, ankyrin repeat containing)
- Lsm1 (LSM1 homolog, mRNA degradation associated)
- Mrtfb (myocardin related transcription factor B)
- Pdgfb (platelet derived growth factor subunit B)
- Spart (spartin)
- Thsd4 (thrombospondin, type I, domain containing 4)
- Tmbim1 (transmembrane BAX inhibitor motif containing 1)
